lymph node cortex
Mus musculus, Alliance of Genome Resources curated wild-type expression

Identifier: EMAPA:35525
Parent terms: part of lymph node
Child terms with annotated genes: lymph node B cell domain (1)
Aspect: anatomical structure

Genes expressed here (5):
- Abcf1 (ATP-binding cassette, sub-family F member 1): (TS28, knock-in reporter) PMID:28542262
- Mrc1 (mannose receptor, C type 1): (TS27, immunohistochemistry) PMID:9560474; (TS28, immunohistochemistry) PMID:9560474
- Il7 (interleukin 7): (TS28, knock-in reporter) PMID:22786774
- Arf6 (ARF GTPase 6): (TS28, RNA in situ) PMID:21069828
- Vsir (V-set immunoregulatory receptor): (TS28, immunohistochemistry) PMID:21768399

Further genes annotated to more specific terms (1):
Cd248
